microRNA: mmu-let-7c-1-3p
Species: Mus musculus
Database: DIANA-TarBase v9

Targets supported by HITS-CLIP (7):
Hdac7, Ncbp2as2, Peli1, Sbsn, Setd1a, Sik2, Vcl
